Hepatitis B virus Reverse transcriptase (HBV RT)
Therapeutic Target Database, successful target

Gene: HBV RT
Synonyms: P; HBV reverse transcriptase
Class: DNA-directed DNA polymerase
EC number: EC 2.7.7.49
Function: Multifunctional enzyme that converts the viral RNA genome into dsDNA in viral cytoplasmic capsids. This enzyme displays a DNA polymerase activity that can copy either DNA or RNA templates, and a ribonuclease H (RNase H) activity that cleaves the RNA strand of RNA-DNA heteroduplexes in a partially processive 3'- to 5'-endonucleasic mode. Neo-synthesized pregenomic RNA (pgRNA) are encapsidated together with the P protein, and reverse- transcribed inside the nucleocapsid. Initiation of reverse- transcription occurs first by binding the epsilon loop on the pgRNA genome, and is initiated by protein priming, thereby the 5'- end of (-)DNA is covalently linked to P protein. Partial (+)DNA is synthesized from the (-)DNA template and generates the relaxed circular DNA (RC-DNA) genome. After budding and infection, theRC- DNA migrates in the nucleus, and is converted into a plasmid-like covalently closed circular DNA (cccDNA). The activity of P protein does not seem to be necessary for cccDNA generation, and is presumably released from (+)DNA by host nuclear DNA repair machinery.

Drugs by highest clinical status
Approved: Entecavir (modulator); Adefovir Dipivoxil
Phase 3: Clevudine (inhibitor)
Phase 2b: LB80380 (inhibitor)
Phase 2: MIV-210 (modulator); Pradefovir (modulator)
